IL26 (Homo sapiens): relations recorded in curated interaction databases

IL26 interacts with APP (BioGRID) [PMID 21832049]; ARGLU1 (BioGRID) [PMID 33961781]; CASP6 (BioGRID) [PMID 33961781]; RBMXL1 (BioGRID) [PMID 33961781]; RORC (IntAct) [PMID 33179750]; S100P (BioGRID) [PMID 36233301]; SPINDOC (BioGRID) [PMID 33961781]; YLPM1 (BioGRID) [PMID 33961781]; ZNF710 (IntAct) [PMID 33179750].